histone H2A kinase activity
Canis lupus familiaris, Gene Ontology annotations

Catalysis of the transfer of a phosphate group to a histone H2A.

Identifier: GO:0140995
Parent terms: is a histone kinase activity
Child terms with annotated genes: histone H2AS1 kinase activity (1); histone H2AT120 kinase activity (1)
Aspect: molecular function
Evidence codes: IEA electronic annotation

Genes annotated directly (1):
- BUB1 (BUB1 mitotic checkpoint serine/threonine kinase): enables, IEA

Further genes annotated to more specific terms (2):
DCAF1, RPS6KA5
